Disease: hypertension (part 1 of 2)
Species: Homo sapiens
Database: Rat Genome Database disease ontology annotations
Description: An artery disease characterized by chronic elevated blood pressure in the arteries.
Identifier: DOID:10763
Synonyms: high blood pressure; high blood pressures; HTN; hyperpiesia; vascular hypertensive disorder
Parent terms: is a artery disease
Child terms with annotated genes: hypertension and brachydactyly syndrome (1); malignant hypertension (7); essential hypertension (49); secondary hypertension (87); hypertensive retinopathy (2); pulmonary hypertension (327); Pregnancy-Induced Hypertension (179); Hypertension, Early-Onset, Autosomal Dominant, with Severe Exacerbation in Pregnancy (1); Masked Hypertension (1); Hypertension Resistant to Conventional Therapy (2); Grange Syndrome (1); Diastolic Hypertension, Resistance to (1); Hypomagnesemia, Hypertension, and Hypercholesterolemia, Mitochondrial (1)
Further genes annotated only to more specific terms: 368
Evidence codes: EXP inferred from experiment; HEP high-throughput expression pattern; IAGP association of genotype and phenotype; IDA direct assay; IEA electronic annotation; IEP expression pattern; IMP mutant phenotype; ISO sequence orthology; ISS sequence or structural similarity

Genes annotated directly (530):
- ABAT: ISO PMID:1570022
- ABCC1 (ATP binding cassette subfamily C member 1 (ABCC1 blood group)): EXP from CTD PMID:17272743
- ABCC8: IAGP PMID:11030411
- ABCC9: ISO PMID:15964031; ISO PMID:18471810
- ABO: susceptibility, IAGP PMID:32379894
- ACE: EXP from CTD PMID:15773232; IEA from GAD PMID:15118671; ISO PMID:16203874; 1 more | susceptibility, IAGP PMID:17283861 | treatment, ISO PMID:24342267; ISO PMID:27325568; ISO PMID:3006710; 1 more
- ACE2: EXP from CTD PMID:12075344; IAGP PMID:16459167; ISO PMID:12075344; 1 more | treatment, ISO PMID:16788004; ISO PMID:17345786
- ACSM3: ISO PMID:8094726; ISO PMID:8507454
- ACTC1: ISO PMID:16343576
- ADA: ISO PMID:9605386
- ADAMTS16: ISO PMID:23185005
- ADCY5: EXP from CTD PMID:12717102; ISO PMID:12717102
- ADD1: EXP from CTD PMID:15773232; IAGP PMID:9149697; ISO PMID:15474463
- ADD2: IAGP PMID:24652215; IEA from GAD PMID:15118671
- ADD3: ISO PMID:12364392
- ADIPOQ: EXP from CTD PMID:12860835
- ADM: IEP PMID:16625237; ISO PMID:16450076
- ADORA1: ISO PMID:8998253 | treatment, ISO PMID:9597368
- ADORA2A: IEA from GAD PMID:15118671
- ADRA1A: IDA PMID:19011682; ISO PMID:16371063
- ADRA1B: ISO PMID:16095979
- ADRA2A: EXP from CTD PMID:10694191; ISO PMID:20691504
- ADRA2B: IAGP PMID:18953403; ISO PMID:17070424
- ADRB1: EXP from CTD PMID:10673262; IDA PMID:20398560; ISO PMID:19060223
- ADRB2: IAGP PMID:16041242; IAGP PMID:20484896; IAGP PMID:20739939; 2 more | susceptibility, IAGP PMID:16685203
- ADRB3: IAGP PMID:10981554
- AGER: EXP from CTD PMID:32147540; ISO PMID:19018797
- AGT: EXP from CTD PMID:10400907; IAGP PMID:1394429; IAGP PMID:21312059; 7 more | susceptibility, IAGP PMID:16739866; IAGP PMID:17161775; IAGP PMID:17334527 | treatment, ISO PMID:19932924; ISO PMID:33364953
- AGTR1: EXP from CTD PMID:19047579; IEA from GAD PMID:15118671; ISO PMID:10994756; 4 more | susceptibility, IAGP PMID:16519598 | treatment, ISO PMID:30127255
- AGTR2: EXP from CTD PMID:15710752; ISO PMID:11924718; ISO PMID:19680135; 1 more
- AGTRAP: ISO PMID:18725581
- AGXT2: IAGP PMID:33879046
- AHCY: ISO PMID:16815886
- AHR: EXP from CTD PMID:21115475 | treatment, ISO PMID:23528973; ISO PMID:30127255; ISO PMID:31489946; 1 more
- AHRR: treatment, ISO PMID:30127255; ISO PMID:31489946
- AIF1 (allograft inflammatory factor 1): EXP from CTD PMID:32147540
- AKT1: ISO PMID:23323219
- AKT2: ISO PMID:12902546
- ALAD: EXP from CTD PMID:20123609
- ALB: EXP from CTD PMID:2526952
- ALDH2: susceptibility, IAGP PMID:11510748
- ALOX12 (arachidonate 12-lipoxygenase, 12S type): ISO PMID:16445702
- ALOX15: EXP from CTD PMID:22467300
- ALOX5: ISO PMID:16331105
- ANGPT1 (angiopoietin 1): IEP PMID:16942942; IMP PMID:18285514
- ANGPT2: ISO PMID:19070926
- ANXA1: EXP from CTD PMID:22228705; ISO PMID:16109804
- AOC1: EXP from CTD PMID:6218830
- AOC3: EXP from CTD PMID:23154672
- APLN: ISO PMID:15664402
- APOA1: EXP from CTD PMID:18224302; ISO PMID:23401751
- APOB: IEA from GAD PMID:15118671
- APOE: EXP from CTD PMID:20720404; IEA from GAD PMID:15118671 | onset, ISO PMID:20585107
- APP: ISO PMID:29713228
- AQP1: EXP from CTD PMID:22228705; ISO PMID:20156423
- AQP2: ISO PMID:16582573
- AQP4: ISO PMID:20156423
- AR: EXP from CTD PMID:10523385; ISO PMID:15746697 | treatment, ISO PMID:12397037
- ARG1: ISO PMID:17223136; ISO PMID:18475148
- ARG2: ISO PMID:17223136; ISO PMID:18475148; ISO PMID:20039818
- ARHGDIA: ISO PMID:19689474; ISO PMID:25164814
- ARID1B: treatment, ISO PMID:17489020
- ARNT: treatment, ISO PMID:23528973; ISO PMID:31489946
- ARRB2: ISO PMID:27861247
- ATF2 (activating transcription factor 2): ISO PMID:11358932
- ATG7: ISO PMID:24119246
- ATOX1: EXP from CTD PMID:22753205
- ATP1A1: EXP from CTD PMID:23416519; ISO PMID:8082931
- ATP1A2: EXP from CTD PMID:16166162; ISO PMID:11768735; ISO PMID:16243970 | susceptibility, IAGP PMID:11257061
- ATP2A3: ISO PMID:11208768
- ATP2B1: EXP from CTD PMID:19430479; ISO PMID:20137670
- ATP2B3: EXP from CTD PMID:23416519
- ATP5F1A: ISO PMID:24388463
- ATP6AP2: ISO PMID:21321306
- AVP: EXP from CTD PMID:1663982; ISO PMID:12623976; ISO PMID:16582573
- AVPR1A: IAGP PMID:17653244; ISO PMID:15475662; ISO PMID:15657301
- AVPR2: severity, ISO PMID:12072411
- B2M: IEP PMID:15957539
- BAD: treatment, ISO PMID:20065158
- BAX: treatment, ISO PMID:20065158
- BCHE: IEP PMID:12387587
- BCL2: EXP from CTD PMID:10075388 | treatment, ISO PMID:20065158
- BDKRB1: IAGP PMID:15643125; ISO PMID:12025958; ISO PMID:17988733
- BDKRB2: EXP from CTD PMID:10614985; IAGP PMID:10904024; IEA from GAD PMID:15118671; 2 more
- BECN1: ISO PMID:23499735
- BMAL2: IAGP PMID:17728404
- BMP2: treatment, ISO PMID:33364953
- BRCA1: treatment, IMP PMID:24239235
- BRS3: ISO PMID:9367152
- C3: ISO PMID:22416803
- CACNA1C: EXP from CTD PMID:22949532
- CACNA2D1: EXP from CTD PMID:22949532
- CACNB2: susceptibility, IAGP PMID:24338417
- CALCA: EXP from CTD PMID:1849535
- CAPN6: ISO PMID:15665521
- CAPN9: ISO PMID:15665521
- CASP3: ISO PMID:27929425 | treatment, ISO PMID:20065158
- CASP8: ISO PMID:27929425
- CASP9: ISO PMID:27929425
- CAST: ISO PMID:15665521
- CAT: EXP from CTD PMID:11479740; ISO PMID:16716903
- CAV1: EXP from CTD PMID:1798635; ISO PMID:17986358
- CBS: EXP from CTD PMID:18224302
- CCL2: EXP from CTD PMID:20667508; ISO PMID:17989143; ISO PMID:18459944 | ameliorates, ISO PMID:25715999 | treatment, ISO PMID:17922026
- CCL28: ISO PMID:19829664
- CCL5 (C-C motif chemokine ligand 5): IEP PMID:15668187
- CCN2: EXP from CTD PMID:16685210
- CCNE1: ISO PMID:12847112
- CCR5 (C-C motif chemokine receptor 5): IAGP PMID:12680626; ISO PMID:20044442
- CD14: IAGP PMID:22072187
- CD36: EXP from CTD PMID:18587397; ISO PMID:18587397
- CD82: ISO PMID:10321446
- CDKN2A: IEP PMID:18504326
- CDO1: ISO PMID:6726227
- CELA2A: EXP from CTD PMID:21602471; IAGP from ClinVar PMID:31358993
- CETP: EXP from CTD PMID:20511482
- CHGA: IAGP PMID:21061160; ISO PMID:10803489; ISO PMID:20729505
- CHI3L1: ISO PMID:18703386
- CHST12: ISO PMID:25001272
- CLCN2: IAGP from ClinVar
- CLCNKA: EXP from CTD PMID:18480177
- CLCNKB (chloride voltage-gated channel Kb): IAGP PMID:15148291
- CLDN16: ISO PMID:16959063
- CLOCK: ISO PMID:22076133
- CLU: IAGP PMID:15925890
- CMA1: EXP from CTD PMID:14620933
- CNR1 (cannabinoid receptor 1): ISO PMID:19133994
- COL1A1: EXP from CTD PMID:11682445
- COL3A1: EXP from CTD PMID:11682445
- COL4A5: IAGP from ClinVar PMID:11223851; IAGP from ClinVar PMID:19344236
- COL5A2: IAGP from ClinVar
- COL6A3 (collagen type VI alpha 3 chain): IAGP PMID:30226566
- COMT: ISO PMID:14714585; ISO PMID:17510509; ISO PMID:17978496 | susceptibility, IAGP PMID:17143180
- CORIN: IAGP PMID:16216958; IAGP PMID:17485366
- COX5B: ISO PMID:16132109
- CPS1: ISO PMID:19135993
- CREB1: treatment, ISO PMID:21697807
- CRHR1: ISO PMID:11036160
- CRHR2: EXP from CTD PMID:10742107
- CRP: EXP from CTD PMID:14620923; IDA PMID:19056836; IEP PMID:6720266; 1 more
- CTF1: IEP PMID:15716706; ISO PMID:8604995
- CTSC: ISO PMID:657443
- CXCL2: EXP from CTD PMID:22352330
- CXCR2: EXP from CTD PMID:27678262
- CYBA: EXP from CTD PMID:16685210; IAGP PMID:12729892; ISO PMID:17109653; 1 more
- CYBB (cytochrome b-245 beta chain): EXP from CTD PMID:16685210; ISO PMID:12472782
- CYP11A1: ISO PMID:16116051
- CYP11B1: ISO PMID:19837774
- CYP11B2: IAGP from ClinVar; IAGP PMID:10024332; ISO PMID:18495825; 1 more
- CYP19A1: ISO PMID:19228890
- CYP1A1: EXP from CTD PMID:20634294; ISO PMID:20634294 | treatment, ISO PMID:23528973; ISO PMID:30127255; ISO PMID:31489946
- CYP1B1: treatment, ISO PMID:23528973
- CYP2C18: ISO PMID:18829737
- CYP2C9 (cytochrome P450 family 2 subfamily C member 9): IAGP PMID:17305793; IDA PMID:19669737; ISO PMID:18829737
- CYP2J2: IMP PMID:20501636 | susceptibility, IAGP PMID:17286575
- CYP2R1: IAGP PMID:24974252; IAGP PMID:28760944; IAGP PMID:30192652; 1 more
- CYP4A11: IAGP PMID:16144986
- CYP4A22 (cytochrome P450 family 4 subfamily A member 22): ISO PMID:16339392; ISO PMID:18952718
- CYP4F12: ISO PMID:16182239
- CYP4F2: EXP from CTD PMID:27568038
- DBH (dopamine beta-hydroxylase): ISO PMID:20596792 | resistance, IAGP PMID:20814407
- DCHS1: IAGP from ClinVar PMID:25741868
- DDAH1: susceptibility, IAGP PMID:16444868
- DIO2: susceptibility, IAGP PMID:17224473
- DRD1: IAGP PMID:10948075; ISO PMID:8636408
- DRD2: EXP from CTD PMID:11566895; IAGP PMID:11494094; IAGP PMID:15939106
- DRD3: ISO PMID:11675403; ISO PMID:9691085
- DRD5: ISO PMID:12486173
- DUSP1: ISO PMID:9231829
- DUSP5: EXP from CTD PMID:25397684
- DYNLL1: treatment, ISO PMID:24035314
- ECE1: EXP from CTD PMID:12566389; IAGP PMID:15126915; ISO PMID:10894793
- EDN1: EXP from CTD PMID:10474778; IAGP PMID:17444275; IEP PMID:18496905; 2 more
- EDN2: IAGP PMID:10489105; IAGP PMID:10976780; IEP PMID:15007037
- EDN3 (endothelin 3): EXP from CTD PMID:2059916
- EDNRA: EXP from CTD PMID:12600921; IAGP PMID:14616768; ISO PMID:20144075
- EDNRB: ISO PMID:10749572; ISO PMID:20144075
- EGFR: ISO PMID:15827348
- EGLN1: ISO PMID:22686466
- EIF4G2: ISO PMID:12708758
- ELN: EXP from CTD PMID:17039479
- EMILIN1: ISO PMID:16530041
- ENG: ISO PMID:19829664
- ENO1: ISO PMID:16485256
- ENO2: severity, IEP PMID:21130083
- ENTPD2: ISO PMID:20655932
- EP300: ISO PMID:18292809
- EPHX2 (epoxide hydrolase 2): ISO PMID:16157792; ISO PMID:19553349; ISO PMID:21720266 | susceptibility, IAGP PMID:20065888
- EPO: EXP from CTD PMID:10694834
- EPOR: susceptibility, IEP PMID:19458615
- ERAP1: EXP from CTD PMID:13678427
- ESR2: IAGP PMID:11185739; IAGP PMID:15167447; ISO PMID:11799247; 1 more
- F11 (coagulation factor XI): EXP from CTD PMID:6383834
- F11R: ISO PMID:17420334 | susceptibility, IAGP PMID:18067551
- F12: EXP from CTD PMID:6383834
- F2R: ISO PMID:9168786
- F3: treatment, ISO PMID:21423288
- F7: IDA PMID:10450539; IEP PMID:8123879; ISO PMID:812575
- FABP1: IEP PMID:15830271
- FABP3: susceptibility, IAGP PMID:18437121
- FADD: treatment, ISO PMID:24355328
- FADS1 (fatty acid desaturase 1): ISO PMID:12144877
- FAH: ISO PMID:15731461
- FBN1: ISO PMID:16380460
- FGF2: ISO PMID:17562191
- FGF21: EXP from CTD PMID:29706566
- FMO3: IAGP PMID:9536088
- FN1 (fibronectin 1): EXP from CTD PMID:11682445; ISO PMID:11682445; ISO PMID:11907153
- FNDC5: EXP from CTD PMID:32165127
- FOS: EXP from CTD PMID:12044476; ISO PMID:16696897
- FOXP3: treatment, ISO PMID:24420551
- FTO: IAGP PMID:20031594; ISO PMID:31801409
- FXYD2: EXP from CTD PMID:22228705
- GABBR1 (gamma-aminobutyric acid type B receptor subunit 1): ISO PMID:18338268
- GAD1: EXP from CTD PMID:32165127
- GAL: EXP from CTD PMID:10818254; ISO PMID:15275958
- GATA5: susceptibility, IAGP PMID:26617239
- GBA1: IAGP from ClinVar PMID:10079102
- GCG: EXP from CTD PMID:22228705
- GCH1 (GTP cyclohydrolase 1): EXP from CTD PMID:12855421; ISO PMID:12623977; ISO PMID:15167268 | sexual dimorphism, IAGP PMID:17717598 | treatment, IMP PMID:12925450; ISO PMID:33857222
- GCK: susceptibility, IAGP PMID:9324112
- GCLC (glutamate-cysteine ligase catalytic subunit): EXP from CTD PMID:22228705
- GHSR: ISO PMID:24760503
- GJA1 (gap junction protein alpha 1): EXP from CTD PMID:16448880; ISO PMID:16448880 | treatment, ISO PMID:23719203
- GJA4: EXP from CTD PMID:16448880
- GJA5: EXP from CTD PMID:19109587; ISO PMID:11821709 | treatment, ISO PMID:19686729
- GJC1: EXP from CTD PMID:19109587
- GLCCI1 (glucocorticoid induced 1): IAGP PMID:29224020
- GLCE: IAGP PMID:27699767
- GLP1R: EXP from CTD PMID:22228705
- GNAI2: ISO PMID:27912212 | treatment, ISO PMID:15106810
- GNAI3: treatment, ISO PMID:15106810
- GNAS: EXP from CTD PMID:9506701; IAGP PMID:12215464; IEA from GAD PMID:15118671
- GNB3 (G protein subunit beta 3): EXP from CTD PMID:15961981 | susceptibility, IAGP PMID:10526907; IAGP PMID:11230982
- GNRH1: EXP from CTD PMID:6350720
- GP1BA: EXP from CTD PMID:22352330
- GPX1: EXP from CTD PMID:21593737; IEP PMID:17198913 | treatment, ISO PMID:21210316; ISO PMID:23752977; ISO PMID:31572179
- GPX3: IAGP PMID:32034489 | susceptibility, IAGP PMID:21933611 | treatment, ISO PMID:23528973
- GRK2: EXP from CTD PMID:11901213; ISO PMID:10642272 | treatment, ISO PMID:23913704
- GRK3: ISO PMID:26248277
- GRK5: ISO PMID:26248277
- GSK3B: EXP from CTD PMID:22982863 | treatment, ISO PMID:22982863
- GSR: IEP PMID:17198913 | treatment, ISO PMID:23528973
- GSTA5: EXP from CTD PMID:22228705
- GSTM1: ISO PMID:12624007; ISO PMID:15699453
- GSTM2: ISO PMID:18008142 | treatment, ISO PMID:23528973
- GSTP1: EXP from CTD PMID:24915237
- GSTT1: EXP from CTD PMID:22228705; IAGP PMID:11477481; IAGP PMID:32034489
- GSTT2: EXP from CTD PMID:22228705
- GUCY1A1: EXP from CTD PMID:18339647
- H2AX: treatment, ISO PMID:24239235
- HAVCR1: ISO PMID:23085980
- HBA2: sexual dimorphism, ISO PMID:27521802
- HDAC6: ISO PMID:23868068
- HDAC8 (histone deacetylase 8): ISO PMID:28567090
- HGF: susceptibility, IAGP PMID:15127882
- HIF1A: EXP from CTD PMID:22349312; IEP PMID:15862159; ISO PMID:11882589; 1 more
- HK2: treatment, ISO PMID:31572179
- HLA-DQA1: IAGP PMID:11798899
- HMGB1: EXP from CTD PMID:32147540
- HMOX1 (heme oxygenase 1): EXP from CTD PMID:16959961; ISO PMID:12215473 | susceptibility, IAGP PMID:12872043 | treatment, IMP PMID:20836698
- HP: EXP from CTD PMID:16597321; ISO PMID:23401751 | onset, IAGP PMID:8228210 | susceptibility, IAGP PMID:7606649
- HRH2: EXP from CTD PMID:30310171
- HRH3: EXP from CTD PMID:9050021; ISO PMID:9050021
- HSD11B1: EXP from CTD PMID:15199296 | susceptibility, IAGP PMID:15452033
- HSD11B2: EXP from CTD PMID:11082157; IAGP PMID:9683587; ISO PMID:10792625; 1 more
- HSD17B4: ISO PMID:18430809
- HSD3B1 (hydroxy-delta-5-steroid dehydrogenase, 3 beta- and steroid delta-isomerase 1): ISO PMID:16116051 | susceptibility, IAGP PMID:12054649
- HSD3B2: ISO PMID:19228890
- HSPA8: IEP PMID:17341625
- HSPD1: ISO PMID:15729290; ISO PMID:18948349
- HSPG2: ISO PMID:8225534
- HTR1B: ISO PMID:11882579
- HTR2A: IEA from GAD PMID:15118671 | susceptibility, IAGP PMID:11378836
